# Abnormality of the face

Organism: Homo sapiens
Source: Human Phenotype Ontology gene annotations
Further genes annotated only to more specific terms: 3107

An abnormality of the face.

Genes with this phenotype in their diseases (57):
- ALS2 (alsin Rho guanine nucleotide exchange factor ALS2): infantile-onset ascending hereditary spastic paralysis (OMIM:607225)
- ANTXR2 (ANTXR cell adhesion molecule 2): Juvenile hyaline fibromatosis (ORPHA:2028, very frequent)
- ATP7A (ATPase copper transporting alpha): Occipital horn syndrome (ORPHA:198, very frequent)
- ATRX (ATRX chromatin remodeler): X-linked alpha-thalassemia-intellectual disability syndrome (ORPHA:847, very frequent)
- BRAF (B-Raf proto-oncogene, serine/threonine kinase): Noonan syndrome with multiple lentigines (ORPHA:500, frequent)
- DDC (dopa decarboxylase): aromatic L-amino acid decarboxylase deficiency (OMIM:608643)
- DHX37 (DEAH-box helicase 37): Testicular regression syndrome (ORPHA:983, occasional)
- EFEMP2 (EGF-like fibulin extracellular matrix protein 2): Autosomal recessive cutis laxa type 1 (ORPHA:90349, frequent)
- FBLN5 (fibulin 5): Autosomal recessive cutis laxa type 1 (ORPHA:90349, frequent)
- FGFR1 (fibroblast growth factor receptor 1): Encephalocraniocutaneous lipomatosis (ORPHA:2396, frequent)
- FGFR2 (fibroblast growth factor receptor 2): Cutis gyrata-acanthosis nigricans-craniosynostosis syndrome (ORPHA:1555, very frequent)
- FOXE1 (forkhead box E1): Athyreosis (ORPHA:95713, very frequent)
- GNAS (GNAS complex locus): McCune-Albright syndrome (ORPHA:562, occasional)
- HYMAI (hydatidiform mole associated and imprinted): Paternal uniparental disomy of chromosome 6 syndrome (ORPHA:96191, very frequent)
- IRF6 (interferon regulatory factor 6): Cleft lip and alveolus (ORPHA:141291, frequent)
- KRAS (KRas proto-oncogene, GTPase): Encephalocraniocutaneous lipomatosis (ORPHA:2396, frequent)
- LMBR1 (limb development membrane protein 1): laurin-Sandrow syndrome (OMIM:135750)
- LTBP1 (latent transforming growth factor beta binding protein 1): Autosomal recessive cutis laxa type 1 (ORPHA:90349, frequent)
- MAP2K2 (mitogen-activated protein kinase kinase 2): Neurofibromatosis-Noonan syndrome (ORPHA:638, very frequent)
- MAPRE2 (microtubule associated protein RP/EB family member 2): Multiple benign circumferential skin creases on limbs (ORPHA:2505, occasional)
- MEFV (MEFV innate immunity regulator, pyrin): Sweet syndrome (ORPHA:3243, frequent)
- MSX1 (msh homeobox 1): Cleft lip and alveolus (ORPHA:141291, frequent)
- NBN (nibrin): Nijmegen breakage syndrome (ORPHA:647, very frequent)
- NECTIN1 (nectin cell adhesion molecule 1): Cleft lip and alveolus (ORPHA:141291, frequent)
- NF1 (neurofibromin 1): Neurofibromatosis-Noonan syndrome (ORPHA:638, very frequent); 17q11 microdeletion syndrome (ORPHA:97685, frequent)
- NKX2-1 (NK2 homeobox 1): Athyreosis (ORPHA:95713, very frequent)
- NKX2-5 (NK2 homeobox 5): Athyreosis (ORPHA:95713, very frequent); Thyroid ectopia (ORPHA:95712, very frequent)
- NOTCH3 (notch receptor 3): Infantile myofibromatosis (ORPHA:2591, frequent)
- OFD1 (OFD1 centriole and centriolar satellite protein): Orofaciodigital syndrome type 1 (ORPHA:2750, very frequent)
- PAX3 (paired box 3): Waardenburg syndrome type 3 (ORPHA:896, very frequent)
- PAX8 (paired box 8): Thyroid hypoplasia (ORPHA:95720, very frequent); Athyreosis (ORPHA:95713, very frequent); Thyroid ectopia (ORPHA:95712, very frequent)
- PDGFRB (platelet derived growth factor receptor beta): Infantile myofibromatosis (ORPHA:2591, frequent)
- PEX1 (peroxisomal biogenesis factor 1): Infantile Refsum disease (ORPHA:772, occasional)
- PEX10 (peroxisomal biogenesis factor 10): Infantile Refsum disease (ORPHA:772, occasional)
- PEX11B (peroxisomal biogenesis factor 11 beta): Infantile Refsum disease (ORPHA:772, occasional)
- PEX12 (peroxisomal biogenesis factor 12): Infantile Refsum disease (ORPHA:772, occasional)
- PEX13 (peroxisomal biogenesis factor 13): Infantile Refsum disease (ORPHA:772, occasional)
- PEX14 (peroxisomal biogenesis factor 14): Infantile Refsum disease (ORPHA:772, occasional)
- PEX16 (peroxisomal biogenesis factor 16): Infantile Refsum disease (ORPHA:772, occasional)
- PEX19 (peroxisomal biogenesis factor 19): Infantile Refsum disease (ORPHA:772, occasional)
- PEX2 (peroxisomal biogenesis factor 2): Infantile Refsum disease (ORPHA:772, occasional)
- PEX26 (peroxisomal biogenesis factor 26): Infantile Refsum disease (ORPHA:772, occasional)
- PEX3 (peroxisomal biogenesis factor 3): Infantile Refsum disease (ORPHA:772, occasional)
- PEX5 (peroxisomal biogenesis factor 5): Infantile Refsum disease (ORPHA:772, occasional)
- PEX6 (peroxisomal biogenesis factor 6): Infantile Refsum disease (ORPHA:772, occasional)
- PIGA (phosphatidylinositol glycan anchor biosynthesis class A): multiple congenital anomalies-hypotonia-seizures syndrome 2 (OMIM:300868, 6/6)
- PIK3R1 (phosphoinositide-3-kinase regulatory subunit 1): SHORT syndrome (ORPHA:3163, frequent)
- PLAGL1 (PLAG1 like zinc finger 1): Paternal uniparental disomy of chromosome 6 syndrome (ORPHA:96191, very frequent)
- PTPN11 (protein tyrosine phosphatase non-receptor type 11): Noonan syndrome with multiple lentigines (ORPHA:500, frequent)
- PTPN6 (protein tyrosine phosphatase non-receptor type 6): Sweet syndrome (ORPHA:3243, frequent)
- RAF1 (Raf-1 proto-oncogene, serine/threonine kinase): Noonan syndrome with multiple lentigines (ORPHA:500, frequent)
- SLC26A4 (solute carrier family 26 member 4): Thyroid hypoplasia (ORPHA:95720, very frequent); Athyreosis (ORPHA:95713, very frequent)
- STAT3 (signal transducer and activator of transcription 3): Autosomal dominant hyper-IgE syndrome due to STAT3 deficiency (ORPHA:2314, frequent)
- TP63 (tumor protein p63): Cleft lip and alveolus (ORPHA:141291, frequent); ADULT syndrome (ORPHA:978, occasional)
- TSHR (thyroid stimulating hormone receptor): Thyroid hypoplasia (ORPHA:95720, very frequent); Athyreosis (ORPHA:95713, very frequent)
- TUBB (tubulin beta class I): Multiple benign circumferential skin creases on limbs (ORPHA:2505, occasional)
- TWIST2 (twist family bHLH transcription factor 2): Barber-Say syndrome (ORPHA:1231, very frequent)

Identifier: HP:0000271
Synonyms: Abnormal face; Facial abnormality
Parent terms: is a Abnormality of the head
Child terms with annotated genes: Abnormality of the mouth (2474); Abnormal forehead morphology (1273); Abnormality of the chin (434); Abnormal midface morphology (680); Abnormality of the orbital region (1755); Abnormality of the nose (1847); Abnormality of the periorbital region (281); Abnormal facial shape (1149); Tessier cleft (21); Craniofacial dysostosis (9); Craniofacial hyperostosis (28); Abnormal facial expression (202); Abnormality of facial soft tissue (543)
